GO term: growth cone membrane
Species: Caenorhabditis elegans
Database: Gene Ontology annotations
Description: The portion of the plasma membrane surrounding a growth cone.
Identifier: GO:0032584
Parent terms: is a cellular anatomical structure; part of plasma membrane; part of growth cone
Aspect: cellular component
Evidence codes: IBA biological aspect of ancestor; IDA direct assay

Genes annotated directly (2):
- sec-8 (Exocyst complex component 4): is active in, IBA
- mig-10 (Abnormal cell migration protein 10): located in, IDA PMID:18499456
